Organism: Homo sapiens
Source: Probes & Drugs

Targets (10):
- ABL1 (ABL proto-oncogene 1, non-receptor tyrosine kinase): biochemical pActivity 6.54
- BRAF (B-Raf proto-oncogene, serine/threonine kinase): biochemical pActivity 9.8
- EGFR (epidermal growth factor receptor): biochemical pActivity 6.76
- EPHA1 (EPH receptor A1): biochemical pActivity 7.02
- LCK (LCK proto-oncogene, Src family tyrosine kinase): biochemical pActivity 6.3
- MAPK14 (mitogen-activated protein kinase 14): biochemical pActivity 6.84
- RAF1 (Raf-1 proto-oncogene, serine/threonine kinase): biochemical pActivity 8.07
- RET (ret proto-oncogene): biochemical pActivity 6.8
- TEK (TEK receptor tyrosine kinase): biochemical pActivity 6.53
- YES1 (YES proto-oncogene 1, Src family tyrosine kinase): biochemical pActivity 6.61

Compound: PD080847
